# PKI-179

Organism: Homo sapiens
Source: Probes & Drugs

Targets (6):
- CYP2C8 (cytochrome P450 family 2 subfamily C member 8): biochemical pActivity 5.52
- MTOR (mechanistic target of rapamycin kinase): inhibitor; biochemical pActivity 9.38; drug target
- PIK3CA (phosphatidylinositol-4,5-bisphosphate 3-kinase catalytic subunit alpha): biochemical pActivity 7.98
- PIK3CB (phosphatidylinositol-4,5-bisphosphate 3-kinase catalytic subunit beta): biochemical pActivity 7.62
- PIK3CD (phosphatidylinositol-4,5-bisphosphate 3-kinase catalytic subunit delta): biochemical pActivity 7.11
- PIK3CG (phosphatidylinositol-4,5-bisphosphate 3-kinase catalytic subunit gamma): biochemical pActivity 7.13
